GO term: aspartate family amino acid biosynthetic process
Species: Candida albicans SC5314
Database: Gene Ontology annotations
Description: The chemical reactions and pathways resulting in the formation of L-aspartate or any of the amino acids synthesised from it (L-asparagine, L-lysine, L-methionine, L-threonine and L-isoleucine).
Identifier: GO:0009067
Synonyms: aspartate family amino acid anabolism; aspartate family amino acid biosynthesis; aspartate family amino acid formation; aspartate family amino acid synthesis
Parent terms: is a amino acid biosynthetic process; is a proteinogenic amino acid biosynthetic process
Child terms with annotated genes: L-aspartate biosynthetic process (2); L-lysine biosynthetic process (10); L-threonine biosynthetic process (3); L-asparagine biosynthetic process (1); L-methionine biosynthetic process (10); L-isoleucine biosynthetic process (5)
Aspect: biological process
Evidence codes: IBA biological aspect of ancestor

Genes annotated directly (1):
- HOM6 (homoserine dehydrogenase): involved in, IBA

Further genes annotated to more specific terms (28):
ARO8, LYS4, ARO9, MET15, CBF1, MET13, HOM2, CTR9, LYS9, LYS5, AAT21, LYS22, LYS12, LYS2, CAALFM_C210460CA, THR4, AAT22, MET1, ILV3, BAT21, ASN1, ILV2, ILV5, LYS1, MET2,
ILV1, LYS21, CAALFM_C200390CA
